Organism: Caenorhabditis elegans
Source: WormEnrichr library GO Biological Process AutoRIF Predicted zscore
Set type: genes predicted for the term from their co-expression with genes already linked to it

Genes (200):
dlg-1, tpa-1, klp-4, myrf-2, egl-30, mig-38, sorb-1, F54C8.6, syd-2, siah-1, hda-4, M02E1.1, hlh-30, gpcp-1, cbp-1, F25F8.1, cfi-1, jmjd-3.1, W03G11.4, K05F1.6, nhr-1, syg-1, ipla-2, vab-10, nrx-1,
sek-1, gid-2, inx-1, B0198.3, lin-14, unc-53, lin-17, daf-3, unc-13, K02A6.3, rga-9, Y54G2A.26, wdfy-3, scd-1, unc-44, jac-1, zfp-1, F07C6.4, nhr-119, camt-1, shn-1, aex-3, T14B1.1, pitp-1, magi-1,
ptp-3, K09F5.6, crb-1, egl-19, lrch-1, bug-1, cst-2, F33G12.6, dpy-21, pry-1, slo-1, etr-1, fbxl-1, nhr-3, spc-1, tps-1, fmil-1, C34F6.10, kpc-1, unc-73, C24A8.6, spv-1, ephx-1, W06H8.6, gldi-9,
tag-278, egl-10, unc-112, ldb-1, jph-1, vhp-1, rho-1, Y97E10AR.1, pes-4, rbc-1, F28C1.3, rgl-1, Y64G10A.7, par-1, unc-16, nsy-1, gfrl-1, T28D6.4, vab-3, C35E7.2, unc-82, ceh-20, wdr-62, pac-1, dyc-1,
unc-14, ttx-1, osg-1, tax-6, unc-70, egl-44, Y39G10AR.11, F32B5.7, tol-1, pat-9, plx-2, toe-4, rpm-1, unc-83, ZC443.3, unc-33, K10C3.4, F10G8.8, exc-5, plx-1, acy-3, nlg-1, ddr-2, somi-1, sup-37,
miz-1, ajm-1, rsf-1, ncam-1, Y43F8C.3, mnk-1, ZC190.4, ten-1, ikb-1, C11E4.6, unc-36, lgl-1, olrn-1, nlr-1, daf-19, C29H12.6, bam-2, cdh-1, dyn-1, tub-2, klc-2, dep-1, frm-7, unc-2, madd-2,
F26F12.3, sup-12, adm-2, daf-5, apa-2, lin-59, let-756, unc-103, sma-9, T13H5.1, rig-1, zag-1, mig-10, tln-1, nhl-3, ttyh-1, gpb-1, cnt-2, hif-1, set-16, deb-1, plc-1, exc-7, frm-3, T01E8.1,
toca-1, lst-6, fln-2, afd-1, let-526, zfh-2, aat-3, rei-2, egl-8, dnbp-1, smp-1, pef-1, atgp-1, dpy-23, attf-4, dip-2, C14A11.2, hlb-1, ptp-1, R04E5.8, zoo-1, mpz-1, egl-27, F43B10.1, dys-1

Set: autophagy of mitochondrion (GO:0000422)
